CPEB4
Homo sapiens, miEAA, miRTarBase mature

microRNAs (62):
- hsa-miR-181b-5p
- hsa-miR-382-3p
- hsa-miR-4795-5p
- hsa-miR-92b-3p
- hsa-miR-487b-3p
- hsa-miR-491-3p
- hsa-miR-146b-3p
- hsa-miR-377-3p
- hsa-miR-6799-3p
- hsa-miR-7976
- hsa-miR-3617-3p
- hsa-miR-377-5p
- hsa-miR-30e-5p
- hsa-miR-363-3p
- hsa-miR-128-3p
- hsa-miR-3173-5p
- hsa-miR-5589-3p
- hsa-miR-30a-5p
- hsa-miR-145-5p
- hsa-miR-30c-5p
- hsa-miR-3619-5p
- hsa-miR-367-3p
- hsa-miR-29a-3p
- hsa-miR-487a-3p
- hsa-miR-4670-3p
- hsa-miR-26a-5p
- hsa-miR-29c-5p
- hsa-miR-181a-5p
- hsa-miR-25-3p
- hsa-miR-342-3p
- hsa-miR-181d-5p
- hsa-miR-573
- hsa-miR-550a-5p
- hsa-miR-214-3p
- hsa-miR-203a-3p
- hsa-miR-607
- hsa-miR-4633-5p
- hsa-miR-30d-5p
- hsa-miR-335-5p
- hsa-miR-155-5p
- hsa-miR-3616-5p
- hsa-miR-4289
- hsa-miR-27a-3p
- hsa-miR-9-5p
- hsa-miR-32-5p
- hsa-miR-181c-5p
- hsa-miR-4635
- hsa-miR-510-3p
- hsa-miR-761
- hsa-miR-561-3p
- hsa-miR-30b-5p
- hsa-miR-374a-5p
- hsa-let-7b-5p
- hsa-miR-92a-3p
- hsa-miR-1267
- hsa-miR-409-3p
- hsa-miR-34a-3p
- hsa-miR-922
- hsa-miR-27b-3p
- hsa-miR-412-3p
- hsa-miR-874-3p
- hsa-miR-4291
